Postsynaptic nicotinic acetylcholine receptors
Rattus norvegicus, Reactome, Enrichment Map gene sets

Identifier: 10185711
Note: members projected from human orthologs

Genes (14):
Chrna1 Chrna2 Chrna3 Chrna4 Chrna5 Chrna6 Chrna7 Chrna9 Chrnb2 Chrnb3 Chrnb4 Chrnd Chrne Chrng
